Organism: Schizosaccharomyces pombe
Source: Gene Ontology annotations
Aspect: cellular component
Evidence codes: NAS non-traceable author statement

Genes annotated directly (3):
- lsc1 (Lsk1 associated cyclin): part of, NAS PMID:21931816
- lsg1 (Lsk1 complex gamma subunit lsg1): part of, NAS PMID:21931816
- lsk1 (P-TEFb-associated cyclin-dependent protein kinase Lsk1): part of, NAS PMID:21931816

Further genes annotated to more specific terms (13):
tfb4, pmh1, tfb2, rad15, tfb1, mcs2, cdk9, tfb6, mcs6, ssl1, tfb5, pch1, ptr8

GO term: carboxy-terminal domain protein kinase complex
A protein complex that phosphorylates amino acid residues of RNA polymerase II C-terminal domain repeats; phosphorylation occurs mainly on Ser2 and Ser5.
Identifier: GO:0032806
Synonyms: CTDK complex
Parent terms: is a nuclear protein-containing complex; is a serine/threonine protein kinase complex
Child terms with annotated genes: transcription factor TFIIH holo complex (11); cyclin/CDK positive transcription elongation factor complex (5)
